# anterior midgut primordium (part 4 of 4)

Organism: Drosophila melanogaster
Source: Alliance of Genome Resources curated wild-type expression

The primordium that will develop into the anterior midgut of both larva and adult. This forms during stage 8 when anterior endoderm cells, which have invaginated at the anterior end of the ventral furrow, divide and undergo an epithelial-to-mesenchymal transition. During stage 9, its cells divide a second time. During stage 10, the primordium attaches to the internal end of the stomodeum and spreads posteriorly with the stomodeal invagination, splitting into two lobes extending on either side of the yolk sac. A separate group of cells fuse with this primordium during stage 11. These cells delaminate from the stomodeum, becoming mesenchymal and mingling with the existing cells of the primordium. Fate mapping suggests that these cells will form the anterior-most part of the midgut, including the gastric caeca (Technau and Campos-Ortega, 1985). Adult midgut progenitors separate from the primordium during late stage 11 and stage 12. The remaining cells reorganize to become epithelial plates which then begin to fuse with the posterior midgut primordium during stage 12, forming the fused midgut primordium.

Genes expressed here, continued:
- CG4882: (embryonic stage 12, RNA in situ); (embryonic stage 11, RNA in situ)
- atl: (embryonic stage 12, RNA in situ); (embryonic stage 11, RNA in situ)
- Chchd3: (embryonic stage 11, RNA in situ); (embryonic stage 12, RNA in situ)
- otk: (embryonic stage 11, immunohistochemistry) PMID:1371458; (embryonic stage 9, immunohistochemistry) PMID:1371458; 4 more
- CG31221: (embryonic stage 12, RNA in situ); (embryonic stage 11, RNA in situ)
- NKCC: (embryonic stage 12, RNA in situ) PMID:19828839; (late extended germ band stage, RNA in situ) PMID:19828839; 4 more
- mge: (embryonic stage 12, RNA in situ); (embryonic stage 11, RNA in situ)
- CG8230: (embryonic stage 12, RNA in situ); (embryonic stage 11, RNA in situ)
- CG7889: (embryonic stage 11, RNA in situ); (embryonic stage 12, RNA in situ)
- Uba2: (embryonic stage 12, RNA in situ); (embryonic stage 11, RNA in situ)
- ebd1: (embryonic stage 11, RNA in situ); (embryonic stage 12, RNA in situ)
- HPS4: (embryonic stage 11, RNA in situ); (embryonic stage 12, RNA in situ)
- CG7766: (embryonic stage 12, RNA in situ); (embryonic stage 11, RNA in situ)
- ps: (embryonic stage 12, RNA in situ); (embryonic stage 11, RNA in situ)
- CG8067: (embryonic stage 11, RNA in situ); (embryonic stage 12, RNA in situ)
- WRNexo: (embryonic stage 12, RNA in situ); (embryonic stage 11, RNA in situ)
- CG8778: (embryonic stage 12, RNA in situ); (embryonic stage 11, RNA in situ)
- Elp1: (embryonic stage 11, RNA in situ); (embryonic stage 12, RNA in situ)
- E2f2: (embryonic stage 12, RNA in situ); (embryonic stage 11, RNA in situ)
- Zn72D: (embryonic stage 11, RNA in situ); (embryonic stage 12, RNA in situ)
- mam: (embryonic stage 8, immunohistochemistry) PMID:8725234; (embryonic stage 7, immunohistochemistry) PMID:8725234; 1 more
- Cip4: (embryonic stage 11, RNA in situ); (embryonic stage 12, RNA in situ)
- Pgant3: (embryonic stage 11, RNA in situ) PMID:16251381; (embryonic stage 9, RNA in situ) PMID:16251381; 1 more
- l(2)k01209: (embryonic stage 12, RNA in situ); (embryonic stage 11, RNA in situ)
- CG32369: (embryonic stage 12, RNA in situ); (embryonic stage 11, RNA in situ)
- CG12576: (embryonic stage 11, RNA in situ); (embryonic stage 12, RNA in situ)
- LysRS: (embryonic stage 12, RNA in situ); (embryonic stage 11, RNA in situ)
- alphaCOP: (embryonic stage 12, RNA in situ); (embryonic stage 11, RNA in situ)
- CG9123: (embryonic stage 12, RNA in situ); (embryonic stage 11, RNA in situ)
- Sam-S: (embryonic stage 11, RNA in situ); (embryonic stage 12, RNA in situ)
- ND-PDSW: (embryonic stage 12, RNA in situ); (embryonic stage 11, RNA in situ)
- Pbgs: (embryonic stage 12, RNA in situ); (embryonic stage 11, RNA in situ)
- slim (scruin like at the midline): (embryonic stage 12, RNA in situ); (embryonic stage 11, RNA in situ)
- CG31522: (embryonic stage 12, RNA in situ); (embryonic stage 11, RNA in situ)
- yuri: (embryonic stage 12, RNA in situ); (embryonic stage 11, RNA in situ)
- Shmt: (embryonic stage 11, RNA in situ); (embryonic stage 12, RNA in situ)
- Hsf: (embryonic stage 12, RNA in situ); (embryonic stage 11, RNA in situ)
- RPA1: (embryonic stage 12, RNA in situ); (embryonic stage 11, RNA in situ)
- Pgant35A: (embryonic stage 9, RNA in situ) PMID:16251381; (embryonic stage 10, RNA in situ) PMID:16251381; 1 more
- Sema1a: (embryonic stage 12, RNA in situ); (embryonic stage 11, RNA in situ)
- CG9302 (uncharacterized protein): (embryonic stage 11, RNA in situ); (embryonic stage 12, RNA in situ)
- MESR3: (embryonic stage 11, RNA in situ); (embryonic stage 12, RNA in situ)
- Spt: (embryonic stage 12, RNA in situ); (embryonic stage 11, RNA in situ)
- Tapdelta (Translocon-associated protein delta): (embryonic stage 12, RNA in situ); (embryonic stage 11, RNA in situ)
- Nle: (embryonic stage 11, RNA in situ); (embryonic stage 12, RNA in situ)
- noc: (embryonic stage 12, RNA in situ); (embryonic stage 11, RNA in situ)
- Coprox: (embryonic stage 12, RNA in situ); (embryonic stage 11, RNA in situ)
- Ilp4: (embryonic stage 12, RNA in situ) PMID:11250149; (dorsal closure stage, RNA in situ) PMID:11250149; 4 more
- Max: (embryonic stage 11, RNA in situ); (embryonic stage, RNA in situ) PMID:8929412; 1 more
- Elp4: (embryonic stage 12, RNA in situ); (embryonic stage 11, RNA in situ)
- CG2656: (embryonic stage 12, RNA in situ); (embryonic stage 11, RNA in situ)
- E(spl)mgamma-HLH: (embryonic stage 12, RNA in situ); (embryonic stage 11, RNA in situ)
- CG11089: (embryonic stage 11, RNA in situ); (embryonic stage 12, RNA in situ)
- Bub3: (embryonic stage 12, RNA in situ); (embryonic stage 11, RNA in situ)
- La (La autoantigen-like): (embryonic stage 12, RNA in situ); (embryonic stage 11, RNA in situ)
- Src64B (Src oncogene at 64B): (embryonic stage 11, RNA in situ); (embryonic stage 12, RNA in situ)
- lab: (embryonic stage 10, immunohistochemistry) PMID:2566560; (embryonic stage 11, immunohistochemistry) PMID:2566560; 3 more
- pins: (embryonic stage 12, RNA in situ); (embryonic stage 11, RNA in situ)
- CG10286: (embryonic stage 12, RNA in situ); (embryonic stage 11, RNA in situ)
- scb: (embryonic stage 11, RNA in situ) PMID:9409675
- Aps: (embryonic stage 12, RNA in situ); (embryonic stage 11, RNA in situ)
- mRpS7: (embryonic stage 12, RNA in situ); (embryonic stage 11, RNA in situ)
- kat80: (embryonic stage 12, RNA in situ); (embryonic stage 11, RNA in situ)
- Nup50 (Nucleoporin 50kD): (embryonic stage 12, RNA in situ); (embryonic stage 11, RNA in situ)
- Prosbeta6: (embryonic stage 12, RNA in situ); (embryonic stage 11, RNA in situ)
- ppl (pumpless): (embryonic stage 11, RNA in situ); (embryonic stage 12, RNA in situ)
- CG7006: (embryonic stage 12, RNA in situ); (embryonic stage 11, RNA in situ)
- CHES-1-like: (embryonic stage 11, RNA in situ); (embryonic stage 12, RNA in situ)
- path: (embryonic stage 11, RNA in situ); (embryonic stage 12, RNA in situ)
- dop: (embryonic stage 11, RNA in situ); (embryonic stage 12, RNA in situ)
- Nplp2: (embryonic stage 11, RNA in situ); (embryonic stage 12, RNA in situ)
- CG10053: (embryonic stage 11, RNA in situ); (embryonic stage 12, RNA in situ)
- Gar1: (embryonic stage 12, RNA in situ); (embryonic stage 11, RNA in situ)
- CG7536: (embryonic stage 12, RNA in situ); (embryonic stage 11, RNA in situ)
- Muted: (embryonic stage 12, RNA in situ); (embryonic stage 11, RNA in situ)
- ND-15: (embryonic stage 12, RNA in situ); (embryonic stage 11, RNA in situ)
- Prx4: (embryonic stage 12, RNA in situ); (embryonic stage 11, RNA in situ)
- CG14722: (embryonic stage 12, RNA in situ); (embryonic stage 11, RNA in situ)
- bsk: (embryonic stage 11, RNA in situ); (embryonic stage 12, RNA in situ)
- Dok (Downstream of kinase): (embryonic stage 9, RNA in situ) PMID:16339186; (embryonic stage 11, RNA in situ) PMID:16339186; 2 more
- nclb: (embryonic stage 11, RNA in situ); (embryonic stage 12, RNA in situ)
- Pgant7: (embryonic stage 9, RNA in situ) PMID:16251381; (embryonic stage 10, RNA in situ) PMID:16251381; 1 more
- peng: (embryonic stage 11, RNA in situ); (embryonic stage 12, RNA in situ)
- mRpS14: (embryonic stage 12, RNA in situ); (embryonic stage 11, RNA in situ)
- ND-13B (NADH dehydrogenase (ubiquinone) 13 kDa B subunit): (embryonic stage 11, RNA in situ); (embryonic stage 12, RNA in situ)
- mRpL1: (embryonic stage 12, RNA in situ); (embryonic stage 11, RNA in situ)
- CG4364: (embryonic stage 12, RNA in situ); (embryonic stage 11, RNA in situ)
- nudC: (embryonic stage 11, RNA in situ); (embryonic stage 12, RNA in situ)
- CG4612: (embryonic stage 12, RNA in situ); (embryonic stage 11, RNA in situ)
- scat: (embryonic stage 12, RNA in situ); (embryonic stage 11, RNA in situ)
- Su(P): (embryonic stage 12, RNA in situ); (embryonic stage 11, RNA in situ)
- CD98hc: (embryonic stage 12, RNA in situ); (embryonic stage 11, RNA in situ)
- Polr2E: (embryonic stage 11, RNA in situ); (embryonic stage 12, RNA in situ)
- ZAP3: (embryonic stage 11, RNA in situ); (embryonic stage 12, RNA in situ)
- koi: (embryonic stage 12, RNA in situ); (embryonic stage 11, RNA in situ)
- ATPsynO (ATP synthase, oligomycin sensitivity conferring protein): (embryonic stage 12, RNA in situ); (embryonic stage 11, RNA in situ)
- mRpL27: (embryonic stage 12, RNA in situ); (embryonic stage 11, RNA in situ)
- Wdr33: (embryonic stage 12, RNA in situ); (embryonic stage 11, RNA in situ)
- CG11444: (embryonic stage 11, RNA in situ); (embryonic stage 12, RNA in situ)
- Bsg (Basigin): (embryonic stage 12, RNA in situ); (embryonic stage 11, RNA in situ)
- Dph2: (embryonic stage 12, RNA in situ); (embryonic stage 11, RNA in situ)
- Tsp96F: (embryonic stage 12, RNA in situ); (embryonic stage 11, RNA in situ)
- twr: (embryonic stage 11, RNA in situ); (embryonic stage 12, RNA in situ)
- mtd: (embryonic stage 12, RNA in situ); (embryonic stage 11, RNA in situ)
- Rpt5: (embryonic stage 12, RNA in situ); (embryonic stage 11, RNA in situ)
- CG10467: (embryonic stage 11, RNA in situ); (embryonic stage 12, RNA in situ)
- rib: (embryonic stage 11, RNA in situ); (embryonic stage 12, RNA in situ)
- Adk2: (embryonic stage 12, RNA in situ); (embryonic stage 11, RNA in situ)
- CG6984: (embryonic stage 7, RNA in situ) PMID:15304339; (embryonic stage 8, RNA in situ) PMID:15304339; 1 more
- Rrp1: (embryonic stage 11, RNA in situ); (embryonic stage 12, RNA in situ)
- CG7702: (embryonic stage 11, RNA in situ); (embryonic stage 12, RNA in situ)
- CG32278: (embryonic stage 11, RNA in situ); (embryonic stage 12, RNA in situ)
- Pgant4 (Polypeptide N-Acetylgalactosaminyltransferase 4): (embryonic stage 9, RNA in situ) PMID:16251381; (embryonic stage 11, RNA in situ) PMID:16251381; 1 more
- CG31937: (embryonic stage 12, RNA in situ); (embryonic stage 11, RNA in situ)
- anox: (embryonic stage 11, RNA in situ); (embryonic stage 12, RNA in situ)
- CG3792: (embryonic stage 12, RNA in situ); (embryonic stage 11, RNA in situ)
- dock (dreadlocks): (embryonic stage 12, RNA in situ); (embryonic stage 11, RNA in situ)
- rept: (embryonic stage 11, RNA in situ); (embryonic stage 12, RNA in situ)
- PhKgamma: (embryonic stage 11, RNA in situ); (embryonic stage 12, RNA in situ)
- Scgbeta: (embryonic stage 8, RNA in situ) PMID:15161095
- Naa35: (embryonic stage 11, RNA in situ); (embryonic stage 12, RNA in situ)
- Pop2 (Pop2): (embryonic stage 11, RNA in situ); (embryonic stage 12, RNA in situ)
- CG17593: (embryonic stage 12, RNA in situ); (embryonic stage 11, RNA in situ)
- Srg2 (Sting-regulated gene 2): (embryonic stage 11, RNA in situ); (embryonic stage 12, RNA in situ)
- Vha68-2: (embryonic stage 11, RNA in situ); (embryonic stage 12, RNA in situ)
- CG8468: (embryonic stage 11, RNA in situ); (embryonic stage 12, RNA in situ)
- Cog4: (embryonic stage 12, RNA in situ); (embryonic stage 11, RNA in situ)
- Ciao1: (embryonic stage 12, RNA in situ); (embryonic stage 11, RNA in situ)
- Myd88: (embryonic stage 12, RNA in situ); (embryonic stage 11, RNA in situ)
- Dred: (embryonic stage 12, RNA in situ); (embryonic stage 11, RNA in situ)
- Mo25: (embryonic stage 11, RNA in situ); (embryonic stage 12, RNA in situ)
- PNPase: (embryonic stage 11, RNA in situ); (embryonic stage 12, RNA in situ)
- Hph: (embryonic stage 12, RNA in situ); (embryonic stage 11, RNA in situ)
- wal: (embryonic stage 12, RNA in situ); (embryonic stage 11, RNA in situ)
- sl: (embryonic stage, RNA in situ) PMID:8034716
- Hibch: (embryonic stage 11, RNA in situ); (embryonic stage 12, RNA in situ)
- Gcn2: (embryonic stage 9, RNA in situ) PMID:9139706; (embryonic stage 10, RNA in situ) PMID:9139706; 3 more
- maf-S: (embryonic stage 11, RNA in situ); (embryonic stage 12, RNA in situ)
- CG6028: (embryonic stage 12, RNA in situ); (embryonic stage 11, RNA in situ)
- CG15211: (embryonic stage 11, RNA in situ); (embryonic stage 12, RNA in situ)
- Cndp2: (embryonic stage 12, RNA in situ); (embryonic stage 11, RNA in situ)
- Chd64: (embryonic stage 11, RNA in situ); (embryonic stage 12, RNA in situ)
- ref(2)P: (embryonic stage 11, RNA in situ); (embryonic stage 12, RNA in situ)
- Egm (Enigma): (embryonic stage 11, RNA in situ); (embryonic stage 12, RNA in situ)
- miple2: (embryonic stage 11, RNA in situ); (embryonic stage 12, RNA in situ)
- vls: (embryonic stage 12, RNA in situ); (embryonic stage 11, RNA in situ)
- KrT95D: (embryonic stage 12, RNA in situ); (embryonic stage 11, RNA in situ)
- Rsf1: (embryonic stage 11, RNA in situ); (embryonic stage 12, RNA in situ)
- CG31088: (embryonic stage 11, RNA in situ); (embryonic stage 12, RNA in situ)
- sktl: (embryonic stage 11, RNA in situ); (embryonic stage 12, RNA in situ)
- Slh: (embryonic stage 12, RNA in situ); (embryonic stage 11, RNA in situ)
- CG42336: (embryonic stage 12, RNA in situ); (embryonic stage 11, RNA in situ)
- CG8531: (embryonic stage 11, RNA in situ); (embryonic stage 12, RNA in situ)
- Dys: (embryonic stage 12, RNA in situ) PMID:15161095; (embryonic stage 13, RNA in situ) PMID:15161095; 2 more
- Btk: (embryonic stage 9, RNA in situ) PMID:2129225; (embryonic stage 11, RNA in situ) PMID:2129225; 4 more
- SdhA: (embryonic stage 12, RNA in situ); (embryonic stage 11, RNA in situ)
- fra: (embryonic stage 12, RNA in situ); (embryonic stage 11, RNA in situ)
- BI-1: (embryonic stage 12, RNA in situ); (embryonic stage 11, RNA in situ)
- mRpL19: (embryonic stage 11, RNA in situ); (embryonic stage 12, RNA in situ)
- Hsdl2: (embryonic stage 11, RNA in situ); (embryonic stage 12, RNA in situ)
- SNF4Agamma (SNF4/AMP-activated protein kinase gamma subunit): (embryonic stage 12, RNA in situ); (embryonic stage 11, RNA in situ)
- CG8034: (embryonic stage 11, RNA in situ); (embryonic stage 12, RNA in situ)
- l(2)37Bb: (embryonic stage 12, RNA in situ); (embryonic stage 11, RNA in situ)
- Rca1: (early extended germ band stage, RNA in situ) PMID:9000053; (embryonic stage 17, RNA in situ) PMID:9000053; 12 more
- Orc1: (embryonic stage 13, RNA in situ) PMID:10228158
- Gem2 (Gemin 2): (embryonic stage 12, RNA in situ); (embryonic stage 11, RNA in situ)
- CG1663: (embryonic stage 11, RNA in situ); (embryonic stage 12, RNA in situ)
- CG3732: (embryonic stage 11, RNA in situ); (embryonic stage 12, RNA in situ)
- CG3434: (embryonic stage 12, RNA in situ); (embryonic stage 11, RNA in situ)
- CG9837: (embryonic stage 12, RNA in situ); (embryonic stage 11, RNA in situ)
- CG5849: (embryonic stage 11, RNA in situ); (embryonic stage 12, RNA in situ)
- CG12926: (embryonic stage 12, RNA in situ); (embryonic stage 11, RNA in situ)
- AdipoR: (embryonic stage 11, RNA in situ); (embryonic stage 12, RNA in situ)
- ND-B14: (embryonic stage 12, RNA in situ); (embryonic stage 11, RNA in situ)
- Cyt-b5: (embryonic stage 12, RNA in situ); (embryonic stage 11, RNA in situ)
- SERCA: (embryonic stage 12, RNA in situ); (embryonic stage 11, RNA in situ)
- Gapdh1: (embryonic stage 11, RNA in situ); (embryonic stage 12, RNA in situ)
- mnd: (embryonic stage 11, RNA in situ); (embryonic stage 12, RNA in situ)
- RtGEF (Rho-type guanine nucleotide exchange factor): (embryonic stage 11, RNA in situ) PMID:9073073
- Irp-1A: (embryonic stage 11, RNA in situ); (embryonic stage 12, RNA in situ)
- gwl: (embryonic stage 11, RNA in situ); (embryonic stage 12, RNA in situ)
- Lrpprc2: (embryonic stage 11, RNA in situ); (embryonic stage 12, RNA in situ)
- CG34150 (uncharacterized protein): (embryonic stage 12, RNA in situ); (embryonic stage 11, RNA in situ)
- TfIIS: (embryonic stage 11, RNA in situ); (embryonic stage 12, RNA in situ)
- l(2)SH0834: (embryonic stage 11, RNA in situ); (embryonic stage 12, RNA in situ)
- CCT3: (embryonic stage 11, RNA in situ); (embryonic stage 12, RNA in situ)
- Zfrp8: (embryonic stage 12, RNA in situ); (embryonic stage 11, RNA in situ)
- Hsp26: (embryonic stage 11, RNA in situ); (embryonic stage 12, RNA in situ)
- Not1: (embryonic stage 12, RNA in situ); (embryonic stage 11, RNA in situ)
- FeCH: (embryonic stage 12, RNA in situ); (embryonic stage 11, RNA in situ)
- Fkbp39: (embryonic stage 11, RNA in situ); (embryonic stage 12, RNA in situ)
- CG4045: (embryonic stage 11, RNA in situ); (embryonic stage 12, RNA in situ)
- SelR: (embryonic stage 11, RNA in situ); (embryonic stage 12, RNA in situ)
- Klc: (embryonic stage 12, RNA in situ); (embryonic stage 11, RNA in situ)
- cher: (embryonic stage 11, RNA in situ); (embryonic stage 12, RNA in situ)
- CG31145: (embryonic stage 11, RNA in situ); (embryonic stage 12, RNA in situ)
- Raf: (embryonic stage 12, RNA in situ); (embryonic stage 11, RNA in situ)
- CG11267: (embryonic stage 11, RNA in situ); (embryonic stage 12, RNA in situ)
- Ssdp: (embryonic stage 11, RNA in situ); (embryonic stage 12, RNA in situ)
- Wnt10: (embryonic stage 11, RNA in situ) PMID:11335117; (embryonic stage 12, RNA in situ) PMID:11335117
- CG1671: (embryonic stage 12, RNA in situ); (embryonic stage 11, RNA in situ)
- MESR4: (embryonic stage 12, RNA in situ); (embryonic stage 11, RNA in situ)
- drl (derailed): (embryonic stage 11, RNA in situ); (embryonic stage 12, RNA in situ)
- ATPsynD: (embryonic stage 11, RNA in situ); (embryonic stage 12, RNA in situ)
- Naprt: (embryonic stage 11, RNA in situ); (embryonic stage 12, RNA in situ)
- Idh3b: (embryonic stage 12, RNA in situ); (embryonic stage 11, RNA in situ)
- CG10939: (embryonic stage 12, RNA in situ); (embryonic stage 11, RNA in situ)
- Dld: (embryonic stage 11, RNA in situ); (embryonic stage 12, RNA in situ)
- CG12730: (embryonic stage 11, RNA in situ); (embryonic stage 12, RNA in situ)
- Mad: (embryonic stage 12, RNA in situ); (embryonic stage 11, RNA in situ)
- Ost48: (embryonic stage 11, RNA in situ); (embryonic stage 12, RNA in situ)
- RpL13A: (embryonic stage 12, RNA in situ); (embryonic stage 11, RNA in situ)
- VhaSFD: (embryonic stage 11, RNA in situ); (embryonic stage 12, RNA in situ)
- nst: (embryonic stage 12, RNA in situ); (embryonic stage 11, RNA in situ)
- CCT4: (embryonic stage 11, RNA in situ); (embryonic stage 12, RNA in situ)
- RPA2: (embryonic stage 12, RNA in situ); (embryonic stage 11, RNA in situ)
- l(1)G0320: (embryonic stage 12, RNA in situ); (embryonic stage 11, RNA in situ)
- l(3)04053: (embryonic stage 11, RNA in situ); (embryonic stage 12, RNA in situ)
- Polr3I: (embryonic stage 11, RNA in situ); (embryonic stage 12, RNA in situ)
- Rs1: (embryonic stage 12, RNA in situ); (embryonic stage 11, RNA in situ)
- MTF-1: (embryonic stage 12, RNA in situ); (embryonic stage 11, RNA in situ)
- CG12909: (embryonic stage 12, RNA in situ); (embryonic stage 11, RNA in situ)
- Orc5: (embryonic stage 11, RNA in situ); (embryonic stage 12, RNA in situ)
- IscU: (embryonic stage 11, RNA in situ); (embryonic stage 12, RNA in situ)
- CG1785 (uncharacterized protein): (embryonic stage 12, RNA in situ); (embryonic stage 11, RNA in situ)
- l(2)k09913: (embryonic stage 11, RNA in situ); (embryonic stage 12, RNA in situ)
- CG5033: (embryonic stage 12, RNA in situ); (embryonic stage 11, RNA in situ)
- feo: (embryonic stage 11, RNA in situ); (embryonic stage 12, RNA in situ)
- sle: (embryonic stage 12, RNA in situ); (embryonic stage 11, RNA in situ)
- ERR: (embryonic stage 12, RNA in situ); (embryonic stage 11, RNA in situ)
- Dtwd2: (embryonic stage 11, RNA in situ); (embryonic stage 12, RNA in situ)
- CG6340: (embryonic stage 12, RNA in situ); (embryonic stage 11, RNA in situ)
- drk: (embryonic stage 12, RNA in situ); (embryonic stage 11, RNA in situ)
- SdhB: (embryonic stage 12, RNA in situ); (embryonic stage 11, RNA in situ)
- Sac1: (embryonic stage 12, RNA in situ); (embryonic stage 11, RNA in situ)
- Galphas: (embryonic stage 12, RNA in situ); (embryonic stage 11, RNA in situ)
- c12.1: (embryonic stage 12, RNA in situ); (embryonic stage 11, RNA in situ)
- Nacalpha: (embryonic stage 12, RNA in situ); (embryonic stage 11, RNA in situ)
- mor: (embryonic stage 12, RNA in situ); (embryonic stage 11, RNA in situ)
- CG3420: (embryonic stage 11, RNA in situ); (embryonic stage 12, RNA in situ)
- san: (embryonic stage 12, RNA in situ); (embryonic stage 11, RNA in situ)
- Pi3K68D: (embryonic stage 11, RNA in situ); (embryonic stage 12, RNA in situ)
- nop5: (embryonic stage 11, RNA in situ); (embryonic stage 12, RNA in situ)
- Cul1: (embryonic stage 11, RNA in situ); (embryonic stage 12, RNA in situ)
- CG2841: (embryonic stage 12, RNA in situ); (embryonic stage 11, RNA in situ)
- Gmppa: (embryonic stage 11, RNA in situ); (embryonic stage 12, RNA in situ)
- Mes2: (embryonic stage 12, RNA in situ); (embryonic stage 11, RNA in situ)
- Dph1: (embryonic stage 12, RNA in situ); (embryonic stage 11, RNA in situ)
- Polr2K: (embryonic stage 12, RNA in situ); (embryonic stage 11, RNA in situ)
- CG3198: (embryonic stage 11, RNA in situ); (embryonic stage 12, RNA in situ)
- emb: (embryonic stage 11, RNA in situ); (embryonic stage 12, RNA in situ)
- CG3224: (embryonic stage 12, RNA in situ); (embryonic stage 11, RNA in situ)
- mRpS18A: (embryonic stage 11, RNA in situ); (embryonic stage 12, RNA in situ)
- Mlf: (embryonic stage 12, RNA in situ); (embryonic stage 11, RNA in situ)
- Trim9: (embryonic stage 11, RNA in situ); (embryonic stage 12, RNA in situ)
- eIF4EHP: (embryonic stage 12, RNA in situ); (embryonic stage 11, RNA in situ)
- MsrA: (embryonic stage 12, RNA in situ); (embryonic stage 11, RNA in situ)
- Pde11: (embryonic stage 12, RNA in situ); (embryonic stage 11, RNA in situ)
- klu: (embryonic stage 12, RNA in situ); (embryonic stage 11, RNA in situ)
- BicD: (embryonic stage 12, RNA in situ); (embryonic stage 11, RNA in situ)
- Noc3: (embryonic stage 12, RNA in situ); (embryonic stage 11, RNA in situ)
- CG1354: (embryonic stage 11, RNA in situ); (embryonic stage 12, RNA in situ)
- Vha100-2: (embryonic stage 11, RNA in situ); (embryonic stage 12, RNA in situ)
- Vha68-3: (embryonic stage 12, RNA in situ); (embryonic stage 11, RNA in situ)
- CG1233: (embryonic stage 12, RNA in situ); (embryonic stage 11, RNA in situ)
- Uck: (embryonic stage 11, RNA in situ); (embryonic stage 12, RNA in situ)
- ras: (embryonic stage 11, RNA in situ); (embryonic stage 12, RNA in situ)
- CG1542: (embryonic stage 11, RNA in situ); (embryonic stage 12, RNA in situ)
- Noc1: (embryonic stage 12, RNA in situ); (embryonic stage 11, RNA in situ)
- CG6766 (uncharacterized protein): (embryonic stage 12, RNA in situ); (embryonic stage 11, RNA in situ)
- CG2493: (embryonic stage 11, RNA in situ); (embryonic stage 12, RNA in situ)
- CG8010: (embryonic stage 12, RNA in situ); (embryonic stage 11, RNA in situ)
- eIF2D: (embryonic stage 11, RNA in situ); (embryonic stage 12, RNA in situ)
- Arpc1 (Actin-related protein 2/3 complex, subunit 1): (embryonic stage 11, RNA in situ); (embryonic stage 12, RNA in situ)
- indra (indra): (embryonic stage 11, RNA in situ); (embryonic stage 12, RNA in situ)
- ScsbetaG: (embryonic stage 12, RNA in situ); (embryonic stage 11, RNA in situ)
- CG18754: (embryonic stage 12, RNA in situ); (embryonic stage 11, RNA in situ)
- CG5290: (embryonic stage 12, RNA in situ); (embryonic stage 11, RNA in situ)
- Bcs1: (embryonic stage 12, RNA in situ); (embryonic stage 11, RNA in situ)
- CG33217: (embryonic stage 12, RNA in situ); (embryonic stage 11, RNA in situ)
- Coq8: (embryonic stage 11, RNA in situ); (embryonic stage 12, RNA in situ)
- CG33228: (embryonic stage 11, RNA in situ); (embryonic stage 12, RNA in situ)
- CG11555: (embryonic stage 11, RNA in situ); (embryonic stage 12, RNA in situ)
- stau (staufen): (embryonic stage 12, RNA in situ); (embryonic stage 11, RNA in situ)
- Spt-I: (embryonic stage 11, RNA in situ); (embryonic stage 12, RNA in situ)
- Lipt2: (embryonic stage 12, RNA in situ); (embryonic stage 11, RNA in situ)
- CG4338: (embryonic stage 11, RNA in situ); (embryonic stage 12, RNA in situ)
- eIF2Bdelta: (embryonic stage 11, RNA in situ); (embryonic stage 12, RNA in situ)
- mex1: (dorsal closure stage, RNA in situ) PMID:1985021; (embryonic stage 12, RNA in situ) PMID:1985021; 5 more
- eco: (embryonic stage 11, RNA in situ); (embryonic stage 12, RNA in situ)
- loqs: (embryonic stage 11, RNA in situ); (embryonic stage 12, RNA in situ)
- LanA: (embryonic stage 12, RNA in situ); (embryonic stage 11, RNA in situ)
- ScpX: (embryonic stage 12, RNA in situ); (embryonic stage 11, RNA in situ)

Identifier: FBbt:00000444
Parent terms: is a embryonic/larval midgut primordium; is a anterior endoderm derivative; part of extended germ band embryo
